Organism: Homo sapiens
Source: MSigDB 2026.2.Hs, GO biological process

Members (7):
TTK ZWINT STK35 MOS CHFR PDIK1L PKMYT1

Gene list: GOBP_NEGATIVE_REGULATION_OF_MEIOTIC_CELL_CYCLE_PHASE_TRANSITION
negative regulation of meiotic cell cycle phase transition
Exact source: GO:1901994
